Organism: Drosophila melanogaster
Source: Alliance of Genome Resources disease annotations
Evidence codes: IEA electronic annotation

Associated genes (1):
- Gad1 (Glutamic acid decarboxylase 1): implicated via orthology, IEA based on unc-25 (Cel)

Further genes annotated to more specific terms (4):
- CG11975 (uncharacterized protein)
- hts (hu li tai shao)
- Kank (kank)
- Sec31 (Secretory 31)

Disease: spastic cerebral palsy
A cerebral palsy that is caused by damage in the outer layer of the brain, the cerebral cortex, which results in increased tone, or tension, in a muscle causing abnormal movements.
Identifier: DOID:0050669
Synonyms: spastic cerebral palsies
Parent terms: is a cerebral palsy
Child terms with annotated genes: spastic quadriplegic cerebral palsy (4)
